Congenital dislocation of radial head
Homo sapiens, Enrichr library DisGeNET

Set type: genes associated with a disease
Resource: https://www.disgenet.org

Genes (22):
- ARID1B (AT-rich interaction domain 1B)
- ASXL1 (ASXL transcriptional regulator 1)
- NIPBL (NIPBL cohesin loading factor)
- MAP3K7 (mitogen-activated protein kinase kinase kinase 7)
- NOG (noggin)
- B3GALT6 (beta-1,3-galactosyltransferase 6)
- GSC (goosecoid homeobox)
- CHRNG (cholinergic receptor nicotinic gamma subunit)
- EP300 (EP300 lysine acetyltransferase)
- CREBBP (CREB binding lysine acetyltransferase)
- PRKAR1A (protein kinase cAMP-dependent type I regulatory subunit alpha)
- ERCC1 (ERCC excision repair 1, endonuclease non-catalytic subunit)
- COL27A1 (collagen type XXVII alpha 1 chain)
- KIF22 (kinesin family member 22)
- ATR (ATR checkpoint kinase)
- CD96 (CD96 molecule)
- TBX15 (T-box transcription factor 15)
- FLNA (filamin A)
- SKI (SKI proto-oncogene)
- NOTCH2 (notch receptor 2)
- SCARF2 (scavenger receptor class F member 2)
- EXTL3 (exostosin like glycosyltransferase 3)
